# generator

Organism: Homo sapiens
Source: Harmonizome dataset GeneRIF Biological Term Annotations
Set type: biological term
Association: gene-biological term associations from literature-supported statements describing functions of genes
Measurement: association by literature curation

Genes (10):
- ANO2 (anoctamin 2)
- AR (androgen receptor)
- DICER1 (dicer 1, ribonuclease III)
- EPAS1 (endothelial PAS domain protein 1)
- GNRH1 (gonadotropin releasing hormone 1)
- L1RE1
- RIPK1 (receptor interacting serine/threonine kinase 1)
- SELENOP (selenoprotein P)
- SLK (STE20 like kinase)
- TAC3 (tachykinin precursor 3)
